GO term: DNA polymerase processivity factor activity
Species: Xenopus tropicalis
Database: Gene Ontology annotations
Description: An enzyme regulator activity that increases the processivity of polymerization by DNA polymerase, by allowing the polymerase to move rapidly along DNA while remaining topologically bound to it.
Identifier: GO:0030337
Synonyms: processivity clamp
Parent terms: is a enzyme activator activity
Aspect: molecular function
Evidence codes: IBA biological aspect of ancestor; IEA electronic annotation

Genes annotated directly (2):
- polg2 (polymerase (DNA directed), gamma 2, accessory subunit): enables, IBA
- pcna (proliferating cell nuclear antigen): enables, IEA
